varicocele
Drosophila melanogaster, Alliance of Genome Resources disease annotations

A condition characterized by the dilated tortuous veins of the SPERMATIC CORD with a marked left-sided predominance. Adverse effect on male fertility occurs when varicocele leads to an increased scrotal (and testicular) temperature and reduced testicular volume.

Identifier: DOID:12337
Synonyms: scrotal varices; Varicoceles
Parent terms: is a vascular disease; is a male reproductive system disease; is a pelvic varices
Evidence codes: IEA electronic annotation

Associated genes (8):
- Ccm3 (Cerebral cavernous malformation 3): marker via orthology, IEA based on Pdcd10 (Rno)
- Ho (Heme oxygenase): marker via orthology, IEA based on HMOX1 (Hsa)
- Hsp60A (Heat shock protein 60A): marker via orthology, IEA based on Hspd1 (Rno)
- Hsp60B (Heat shock protein 60B): marker via orthology, IEA based on Hspd1 (Rno)
- Hsp60C (Heat shock protein 60C): marker via orthology, IEA based on Hspd1 (Rno)
- Hsp60D (Heat shock protein 60D): marker via orthology, IEA based on Hspd1 (Rno)
- Hsp83 (Heat shock protein 83): marker via orthology, IEA based on Hsp90aa1 (Rno)
- sima (similar): marker via orthology, IEA based on Hif1a (Rno)
